Organism: Homo sapiens
Source: Gene Ontology annotations
Aspect: biological process
Evidence codes: IDA direct assay

Genes annotated directly (2):
- ATG12 (autophagy related 12): involved in, IDA PMID:19666601
- ATG5 (autophagy related 5): involved in, IDA PMID:19666601

Complexes and other annotated entities (1):
- ATG5-ATG12 complex: involved in, IDA PMID:19666601

GO term: positive regulation of viral translation
Any process that activates or increases the frequency, rate or extent of viral translation.
Identifier: GO:1904973
Synonyms: positive regulation of viral protein anabolism; positive regulation of viral protein biosynthesis; positive regulation of viral protein biosynthetic process; positive regulation of viral protein formation; positive regulation of viral protein synthesis; up regulation of viral protein anabolism
Parent terms: is a positive regulation of viral process; is a regulation of viral translation
Regulates: positively regulates viral translation
